# HALOPERIDOL DECANOATE

Organism: Homo sapiens
Source: Harmonizome dataset DGIdb Drug Targets 2026
Set type: drug
Association: protein-drug associations by data aggregation and curation
Measurement: association by data aggregation

Genes (73):
ABCB5, PLEKHA6, AKAP13, RGS2, RTKN2, HOMER1, TOR1A, ZIC4, NKX6-1, DPP6, DLG4, ARID5B, HSPG2, DTNBP1, IL1RN, ANKK1, SLC6A5, EIF2AK4, EPM2A, NTS, TAS2R10, NPY, SLC1A1, GRIK4, CYP3A43,
HTR3E, NR4A1, UGT2B7, CAMK2G, COMT, GRIA1, RYR1, FAAH, KCNE2, SIGMAR1, TAC1, NT5E, ANPEP, LDLR, MTHFR, KCNH1, MC4R, KCNE1, HSPA4, MAOB, DRD2, HTR3A, GRIN1, CACNA1C, SLC2A4,
GRIN2A, SLC6A3, GRIN2B, DRD4, DRD5, DRD1, MAPK14, BDNF, DRD3, HTR7, HTR1D, HTR2A, HTR2B, HTR1A, MTOR, HRH1, TP53, CYP1A2, KCNH2, GMNN, CYP2D6, CYP3A4, AR

Link: https://dgidb.org/results?searchType=drug&searchTerms=HALOPERIDOL DECANOATE
